Organism: Homo sapiens
Source: Harmonizome dataset HMDB Metabolites of Enzymes
Set type: metabolite
Association: protein-metabolite associations by manual literature curation
Measurement: association by literature curation

Genes (34):
- LIPC (lipase C, hepatic type)
- MOGAT3 (monoacylglycerol O-acyltransferase 3)
- P4HB (prolyl 4-hydroxylase subunit beta)
- MOGAT1 (monoacylglycerol O-acyltransferase 1)
- CES1 (carboxylesterase 1)
- PNPLA4 (patatin like domain 4, phospholipase and triacylglycerol lipase)
- MOGAT2 (monoacylglycerol O-acyltransferase 2)
- DGAT2 (diacylglycerol O-acyltransferase 2)
- CEL (carboxyl ester lipase)
- LIPG (lipase G, endothelial type)
- PNLIP (pancreatic lipase)
- LIPF (lipase F, gastric type)
- APOB (apolipoprotein B)
- PNLIPRP2 (pancreatic lipase related protein 2 (gene/pseudogene))
- CPT2 (carnitine palmitoyltransferase 2)
- CPT1B (carnitine palmitoyltransferase 1B)
- LIPA (lipase A, lysosomal acid type)
- APOA1 (apolipoprotein A1)
- PNLIPRP1 (pancreatic lipase related protein 1)
- MTTP (microsomal triglyceride transfer protein)
- APOC3 (apolipoprotein C3)
- PLB1 (phospholipase B1)
- CETP (cholesteryl ester transfer protein)
- SLC27A1 (solute carrier family 27 member 1)
- PNPLA3 (patatin like domain 3, 1-acylglycerol-3-phosphate O-acyltransferase)
- LIPE (lipase E, hormone sensitive type)
- APOA5 (apolipoprotein A5)
- APOE (apolipoprotein E)
- DGAT1 (diacylglycerol O-acyltransferase 1)
- APOA4 (apolipoprotein A4)
- MGLL (monoglyceride lipase)
- LPL (lipoprotein lipase)
- CD36 (CD36 molecule (CD36 blood group))
- CPT1A (carnitine palmitoyltransferase 1A)

Gene list: TG(20:1(11Z)/22:5(7Z,10Z,13Z,16Z,19Z)/22:5(4Z,7Z,10Z,13Z,16Z))
Link: http://www.hmdb.ca/metabolites/HMDB50824
